Organism: Danio rerio
Source: FishEnrichr library GO Molecular Function 2018
Set type: genes annotated to a Gene Ontology molecular function

Genes (98):
tbl1xr1a ajuba drap1 mier1a hey2 nrip1b atn1 uri1 wtip uxt bhlhe41 nrip1a her12 limd1a nr0b1 tle5 her4.1 si:ch211-232b12 homezb tle3b zhx2a mier3a mta3 hes4 her5
her1 LOC100535468 heyl rereb hdac9b grhprb dr1 cops2 mta1 scai her15 cbfa2t3 chico sin3b sin3ab nr0b2b hira her11 her2 helt tfap2b cbfa2t2 sin3aa her8 mybbp1a
noc2l dnajb1b si:ch211-177d9 lhx1a hes2 tob1b mier1b her13 tcerg1a tle2b hey1 bhlhe40 rcor3 tbl1xr1b zhx3b tbl1x mier3b ncor1 tle3a tle2c lmcd1 her7 bcor cdyl zgc:136493
lhx9 tcerg1b mta2 znf366 hdac3 homeza e2f8 dnajb1a daxx rerea nr0b2a dmap1 tob1a e2f7 hes3 rcor2 mier2 hes1 her8a ncor2 ccnd1 grhpra hes6

Gene set: transcription corepressor activity (GO:0003714)
